Organism: Homo sapiens
Source: Enrichr library Rare Diseases AutoRIF Gene Lists
Set type: genes associated with a disease
Resource: https://amp.pharm.mssm.edu/geneshot/

Genes (101):
CSF3R, TP53, CASP8, CD5, DNMT3A, CYP3A5, STAT3, ETV6, FLT3, JAK2, EZH2, PTEN, GALE, RUNX1, ASXL1, CD33, CDKN1A, CEBPA, CBL, REN, SKI, ABCG2, IDH2, KRAS, PDGFRA,
XIAP, SRSF2, CALR, HMOX1, SLC22A1, BAD, STAT5A, NPM1, FGFR1, PAH, PML, MYC, HP, ITCH, CD14, ELN, HLA-A, SRC, CR1, KIT, BID, CYP3A4, BAX, BCL2L11, NOTCH1,
CRK, MTOR, CXCR4, F3, TLE5, SETBP1, LYN, CEL, MPL, ARHGEF1, PDGFRB, CASP3, CD34, ATM, CR2, IKZF1, BCL2L1, MCL1, NRAS, IDH1, MYD88, CD44, SF3B1, NRM, BCR,
CD19, EGFR, MECOM, ABCB1, JAK1, BCL2, CCK, BRAF, FAS, SCT, TET2, MDM2, TNF, GRB2, CDKN2A, GAN, ABL1, CXCL12, CD4, CD38, WT1, CIC, FIP1L1, CRKL, EFS,
MSC

Gene set: Chronic myeloid leukemia
